Tet2 (tet methylcytosine dioxygenase 2) (part 1 of 4)
Mus musculus, TFLink, small- and large-scale evidence

Targets (13449):
Gatad2b Uchl5 Lyz2 Eif4a3 Ccdc69 Rbm8a Dnajb3 Pqbp1 Epas1 Gast Il6st Ddx18 Serinc5 Usf2 Ddb1 Shc1 Inha Rras2 Ccdc184 Plxnc1 Ptk2b Uap1 Isg20l2 Rpa1 Ing2
Iffo2 Ccr5 Slc25a1 Ptpn23 Pou6f1 Ppp2r3c Adamts14 Fbxl4 Ephb2 Rbl2 Cox4i1 Chd4 Cplane1 Sord Dock9 Wsb2 Acsl4 Myrip Cchcr1 Pafah1b3 Ryr3 Suox Rnf17 Hoxa3 Ccny
Pphln1 Acadm Arhgef7 Sipa1l3 Sf3b6 Stxbp5l Snrnp70 Ubb Tmem200b Cnpy4 Armh3 Sox6 Derl3 Rhbdd3 Parp12 Glrx Rnd1 Atxn7 Aars1 Gfra4 Smim40 Ankrd13b Cdkn1c Htra2 Zfp974
Treml6 Hace1 Uqcc2 Dlg5 Polr2d Kctd21 Bdnf Gm20390 Pls1 Cox10 Unc5c Msh3 Amot Dsel Dmpk Gm9996 Srarp Zcchc18 Zfp202 Pros1 Rab14 Trim66 Mcm4 Ube3c Ptafr
Stard7 Cpped1 Tpgs2 Rcl1 Ssbp2 Bpifc Mmp11 Marchf9 Gen1 Pgm2 Klhl25 Mllt6 Gnl2 Extl3 Tdg Gng8 Rnaseh2a Pbx4 Cfap206 Coro1c Rps7 Wdfy2 Mlip Lamtor5 Edem3
Thap4 Flt3 Aktip Ptpn11 Tox2 Rab38 Kcne3 Aga Cep126 Ccdc3 Hgfac Ppip5k2 Npas1 Gbp9 Ampd2 Hccs Mrgbp Rdh14 Septin3 Trp53bp2 Dot1l Abcc3 Ube2v2 Slc6a16 Rpe
Mrps25 Ifnar2 Gm21969 Nhsl2 Enkd1 Rasl11b Slfn2 Ppif Hmgn5 Trim30a Gzf1 Wdr82 Dgkk Sdk1 Uaca H2aj Tnfsf10 Dock4 Scap Cul4a Zswim3 Stxbp1 Mybbp1a Nrde2 Tatdn3
Mbd6 Ss18l1 Lcmt2 Serinc3 Sgce Tssk3 Zfp986 Mrc2 Septin10 Uqcc4 Slc35d2 Prpsap1 Smim30 Csad Uhrf1 Txlna Epcam Gm5148 Dynlrb1 Map7d1 Ciapin1 Chrd Sertad1 Cpne4 Zfp787
Creg1 Slc31a2 Pde12 Nlrp9a Rock1 Fbxo2 Epn2 Gpd2 Slx1b Med20 AW554918 Gnai1 Ndufa3 H2-T5 Ptges3l Tmem26 Dgki Dda1 Crisp2 Kbtbd2 Rgmb Kcnc1 Zdhhc9 Agap3 Large1
Prkar2a Cox5b Ppm1d Abcb7 Anapc13 Clpb Inpp5a Mef2b Misfa Vamp3 Eri1 Clk3 Tmem185b Lmf2 Gm11149 Rbm39 Dock5 Eya3 Stoml1 Lbr 6430550D23Rik Slc27a4 Sirpa Bcan Atrx
Sptssa Arih2 Tsen54 Adamtsl5 Yod1 Spmip8 Zbtb33 Ahrr Myo10 Per2 Zfp658 Tbccd1 Zfp977 Gng5 Mlph Vps13d Lsm5 Slc49a3 Gna11 Api5 Hs3st6 Unc80 Ube4b Brca1 Zfyve27
Mtg2 Hycc2 Grhl3 Shoc2 Lyplal1 Tbrg4 Asph Dnajb14 Fip1l1 Foxred1 Rnf157 Ola1 Hal Hykk Cyren Cdc123 Ube2r2 Dctn6 Cd59b Rps15a Cnot6 Inppl1 Eddm13 Kif14 Bicd2
Ndc1 Csnk2b Kcnb2 Tmem147 Adgrl1 Tipin Fkbp8 Dlg1 Fzd4 Aspm Cbln1 Gsdme Rundc1 Prickle2 Socs1 Poldip3 Efcab10 Wdr25 Mtfr1l Smg9 Ccdc63 Cdh6 Btf3l4 Pyroxd1 Psip1
P2rx4 Arhgef18 Abtb1 Napsa Rbm19 Tex19.1 Tbl1x Prkcz Osbp2 Aagab Cdh24 Atxn3 Ptk7 Rimbp2 Fam184a Mtss2 Tmem25 Mis18bp1 Klhl6 Relb Taok3 Mycbp Slc44a2 Uap1l1 Atp10d
Gm5784 Adgrl3 Cmip Cyb5r4 Tmem9 Sp4 Usp16 Phlda3 Sec14l2 H2ac15 Tmem178 Txn2 2310061I04Rik Nedd8 Lefty2 Limd2 Rps6ka6 Ikbip Cycs Dnajc15 Lca5l Cmc1 Sumo3 Ms4a7 Chtf8
Nlrp1b Cdip1 Sema6c Pcdhgb6 Sugp1 Cdk18 Cacnb2 Pdcd6ip Borcs5 Tnfsf14 Chkb Tnfrsf22 Hmx2 Rims4 Wdr76 Lima1 Gba1 Trnt1 Pram1 Mob1b St3gal2 Adamts6 Unc93b1 Plekhj1 Tom1l2
Mall Mpg U2surp Fam241b Zfp286 Prrt2 Vps41 Dhrs11 Vps26a Snw1 Zic4 Gnptab Abcb1b Pam Cbfb Trub2 Bzw1 Mad2l1 Rai14 Ulbp1 Fbxl17 Farp1 Polr2f Cdx4 Pigv
Tmem127 Ipo8 Nectin2 Rps11 Pfkfb1 Letmd1 Ube2f Pxt1 Ppdpf Pcdh17 Shkbp1 Med13l Nipal2 Gsto2 Gcnt1 Dync1i2 Zfp758 Ctsl Klhl5 Samd10 Gstt3 Rbm43 Smpdl3b Septin2 Katnal1
Nhlrc3 Mrps35 Srpk1 Ccl6 Crebrf Or52n4 Gm20532 Fes Etv6 Osbpl2 Zfp383 Ccdc47 Usp43 Atm Ikbkg Gabra1 Wdr70 Sco1 Dgcr8 Ddx31 Niban1 Tmem160 Epc1 Rps6 Fbln1
Pdap1 Creb3l4 Foxo3 Tubg1 Psmd12 Tjp3 Zfp738 H2ac18 Nav1 Peg3 Sesn1 Fxr1 Neurod1 Abhd3 Ythdf3 Apold1 Fam13b Psme2 Fcgbpl1 Mppe1 Thbs1 Tmem169 Adgrb3 Gm20715 Fkbp2
Tm9sf4 Tnip1 Mertk Abhd16a Pde1b Zfp872 Zdhhc21 Dlc1 Mbp Galnt2 Iqch Vps26c Zmat1 Depdc1b Trpv4 Slc25a35 Dcaf15 Csnk1g3 Riok3 Smchd1 Mettl27 Gtf2h3 Sgcd Cd2bp2 Tfr2
Sil1 Mycl Nck2 Wdr55 Zfp523 Tubgcp2 Eif4e2 Lrrc9 Ehmt2 Hnrnpf Rad54l Prps2 Fdxr Adamts5 1600014C23Rik Snai1 Sesn2 Ticrr Zbtb7c Pdzd7 Smim1 Gm9758 Sema4c Cby1 Tab3
Il1rapl2 Rapgef6 Mtss1 Spata25 Tet2 Hey2 Vipr2 Flt3l Traf3 Derpc Mbnl1 Pinlyp Ccdc92b Hacd3 Lpcat1 Slc36a4 Akap8l Oip5 Arhgef19 Chsy3 Plaa Thra Abca2 Tas2r137 Ssrp1
Trex1 Ate1 Tm9sf1 Tiprl Cyp1b1 Rbm45 Rpp38 Myo1h Lamb2 Ppp1r7 Shox2 Ankrd26 Hgd Rer1 Ankrd39 Tor2a Smpd4 Klhl7 Supt6 Mtmr10 Copg1 Tmem214 Prdm10 Vkorc1l1 Blvra
Mdh2 Nfkb1 Clasp1 Col1a1 Necab3 Kif1c Cmtm7 Fam72a Tmem150b Htatsf1 Ing3 Ppm1m Mad2l2 Vkorc1 Atp6v0b Mymx Ube2j2 Rab39a Adnp2 Pik3r5 Rbm12b2 Dhx35 Nfkbia Brat1 Rab31
Ccar1 Acap3 Arpc5l Atp6v0c Stard3 Tmem181a Atg4d Zfp456 Arl6ip6 Clec4d Sepsecs Fbxo42 Lonrf2 Samd8 Wnt16 Tob1 Fbxo3 Me2 Gfm2 Lingo3 Zfp946 Selenon Mtbp Zkscan1 Pik3ca
Calcoco1 Yaf2 Gigyf2 Atp6v1c1 Mfsd12 Trappc8 Tsc22d4 Rnd3 Med12l Aldh1a3 Acbd4 Dnajc13 Ndufs5 Gfod2 Gpc4 Ppp2r5b Grn Klra17 Tyw1 Enc1 Enpp5 Clip3 Nrcam Rps6ka3 Cfap74
Polr2j Parl Atf3 Zfp503 Gpr146 Frrs1l Garin1a Eps8 Alox12e Rpl26 Seh1l Skic3 Pet117 Ost4 Ifi47 Rps27l Arfgef2 Mocs3 Fcrl1 Ddt Sphk1 Kif5c Lgalsl Cluh Hars2
Banf1 Ap5s1 Lzic Tusc3 Dyrk3 Fdft1 Cenpt Focad Srfbp1 Mex3a Vac14 Retreg2 Ints11 Diaph3 Lyl1 Ldhb Zfp263 Prr23a2 Peds1 Scly Cbr1 Cnot6l A730049H05Rik Mgst2 Mcub
Cyp27a1 Trpm4 Pou4f2 Npl Nop58 Etfb Dnah1 Alox5ap Paip2 Gjc1 Rpain Pagr1a Cpox Tmem19 Mrpl11 Rbm38 Stimate Mapk10 Rnaset2a Vwc2 Tubgcp6 Mmaa Zfp455 Ddhd1 Hprt1
Trib1 Ephb4 Cpt1c Tstd2 Npffr2 Fancd2 Znrd2 Lpgat1 Lmna Rtf1 Ppp1r13l Tex101 Tex12 Mapk8 Cenpa Phf23 Mrpl15 Acvr1 Gm10406 Tada2b Egr2 Ptrh2 S100a1 Bend4 Mogat1
Pfn4 Strbp Imp3 Rbm15 Ccndbp1 Pcyt1a Tmem198b Abhd11 Ssb Pik3cg Fbxo9 Brd1 Vdac3 Ano6 Atp5if1 Mau2 Ssmem1 Zfp11 Ddost Bcdin3d Pde4b Rtca Cstf1 Aurkaip1 Haus5
Zfp385c Cxxc5 Gtf3a Sack1b Nlgn2 F2rl2 Thg1l Carinh Zfp189 Slc4a11 Ache Top1 Mroh5 Asnsd1 Zfp141 Mettl3 Itsn1 Hibch Cbx2 Adat1 Snrk Zfp217 Fem1a Hnrnpll Sipa1
Cdk17 Becn1 Nxph3 1700102P08Rik Zfp346 Lcn2 Ttk Serpinb1a Ube2e1 Ndor1 Zkscan6 Ccz1 Gm20708 Prmt2 Otud6b Pcx Ciao2b Tmem135 Pilrb1 Lipn Spsb3 Srrt Asphd2 Appl1 Fdx2
Irag2 Msl1 Insig2 Cep57 Erln Duox2 Rnf7 Slc11a2 Serinc2 Supt20 Dhrs13 Kcnn2 Dnajc24 Ppcdc Sirt6 Ccdc122 Wdr35 Pcdhga11 Stpg2 Efnb1 Slc18a1 Gpx8 Ndufaf8 Plrg1 Ndufb8
Dnajb9 Ccdc134 Sbf1 Yipf3 Hemk1 Tnip3 Tph2 Rbm4b Nfatc2ip Pex11g Riok1 Akap5 Naa60 Deptor Anapc16 Rbm47 Rusc1 Gabrb3 Qsox1 Kif7 Col20a1 Dip2c Mcoln2 Atp1b2 Qng1
Scaf1 Vars2 Ing5 Pwwp2a Zscan21 Slc13a5 Hk2 Tsc22d3 Tmc8 Phf1 Dcaf8 Prr5 Psma5 Ferry3 Cfap100 Hnrnpa0 Mlec Srsf3 Smc4 Ankrd28 Papolg Mynn Cd38 Taf5 Lrrn4cl
Cemip2 Abraxas1 Neurl1a Crabp2 Lrrc49 Tmem164 Trim25 Tktl2 Rxra Wscd2 Gpatch2 Nnt Megf9 Dhrs7b Cope Plppr2 Lrrc14 Pacrg Nudt8 Taf9 Leprotl1 Rcc1 Ramac Slc2a8 Loxl1
Spag6 Inpp5d Sp9 Entrep1 Capn15 Trp53inp1 Etaa1 Susd6 Tent5b Chaf1a Klrk1 Nat8f1 Fam13a Elfn1 Gpx7 Ccna2 Nadsyn1 Cited1 Mlst8 Mul1 Snx32 Hemk2 Serpini2 Exph5 Nop16
Kdelr2 Mrpl16 Cep76 Tsc22d1 Klf11 Strap Zfp612 Atp5pb Sh3bgrl3 Dnai2 Oxnad1 Efcab12 Iqgap2 Eif5 Dazl Pigyl Ttc14 Zfp943 Pbrm1 Nt5c2 Cyfip1 Oas1b Tmem230 Begain Prmt6
Mrpl55 Fbln5 Vcl Sgtb Galnt11 Slc48a1 Fbp2 Rfx3 Slc35e2 Emc8 Gab3 Kcna7 Sos2 Cd244a Kcnj8 Camk2n1 Nckap1l Dnaaf6 Slirp Tox4 Prune2 Rps16 Tdrd6 Gcdh Kars1
Coro1a Dnpep Paf1 Hyal3 Kti12 Slc45a4 Slc35f3 Rasl2-9 Prorp Asgr2 Cdc25b Rac2 Zfp619 Taz Mindy2 Nfasc Ifi30 Elapor2 Csf1 Drd5 Tex11 Gldc Stradb Rara Mfsd11
Shld1 Ash1l Disc1 Tenm3 Fundc1 Zfp961 Hif1an 1700049E17Rik2 Id3 Rorb Best1 Idnk Trim28 Slc35h1 Lyrm2 Septin4 Zfp212 Cbarp Tyw5 Fzd6 Cd274 Ncbp3 Gusb Ctns Ncapd2
Sult4a1 Foxd2 Gdf10 Stim1 Lin28a Ikzf4 Gtf2a1l Slco2b1 Haus6 Rab5b Atxn1l Sik1 Kazald1 Zdbf2 Znfx1 Usf3 Trir Atg13 Zfp618 Itm2c Inhca Rnaset2b Ascl2 Gon4l Bcap31
Mtr Mapk14 Tmem108 Rnf126 Ccdc83 Hdhd5 Fxr2 Morn3 Cfap65 Fbxl13 Il17rc Znhit6 Smim17 Dazap2 Zfp521 Otub2 Lingo2 Zc3h8 Pex5 1700020N01Rik Mxd4 Elf1 Tomm70a Slc38a7 Mdh1
Zfyve26 Stk33 Rpl39l Slc25a15 Gpbp1l1 Acat2 Slc35b2 Trib2 Gsn Ank3 Pofut4 Oxr1 Dusp16 Tshr Tpmt 4930519G04Rik Bhlhe23 Rexo4 Spg21 Zfp830 Nup54 Tyrobp Prr36 Zfp112 Dkc1
Prrc2a Irak3 Serpina3g Ubac1 Slc66a2 Hmgb3 Atrn Cep162 Rif1 Trappc1 Adck1 Tspyl1 Casp8 Nacad Scyl1 Mcat Dysf Erc1 Senp7 Ift27 Lrriq1 Ntn4 Vcf2 Rnf185 Fam131b
Il15ra Tmem253 Sin3a Zfp963 Bms1 Hsd17b11 Kdm8 Pltp Fancf Gclm Ppip5k1 Hoxc5 Mrpl14 Hdac8 C2cd3 Rasal1 Srd5a3 Plxna3 Panx1 Zdhhc4 Haghl Anp32b Adcy7 Tlr3 Fam149b
Shcbp1l Cimap3 Gnas Dock2 Tsc2 Fam3b Ncbp1 Cgas Zrsr2 Cpsf4 Fermt3 Clec4e Rnf213 Rdh12 Dars2 Myocd Gpr158 Siae Cilk1 Fmn1 Nme2 Supt7l Lsm7 Glg1 Alox12
Flcn 4930524J08Rik Ap2m1 Or9a4 Mecp2 Qrfp Atp1b3 Optn Prss38 Sv2a Abcb1a Odad3 Abcb9 Hspb3 Pdlim2 Prickle3 Lnx2 Rcan3 Nrp1 Cdk5r1 Pde8a Tnfrsf12a Ncoa4 Mtch2 Stk4
Pcdha11 Ramp1 Meiob Rexo5 Fam174c Daxx Eif3k Ly75 Hspa5 Larp1 Cdc42bpb Miga1 Zfp414 Stip1 Cux1 Wipf3 Endov Mei4 Pdgfra Def8 Prr23a1 Gtf2e2 Ssbp3 Zfp512b Tigar
Catspere2 Arrdc3 Sema3f Tut7 Pip5k1b Tdrp Flvcr2 Pmp22 Pjvk Inpp4b Unc45a Bfsp2 Pnn S100a10 Syngr3 Nle1 Tor1b Use1 Wdsub1 Zmym2 Carm1 Nradd Pex14 Lrmda Parn
Nherf2 Ero1b Hspb6 T Rufy2 Nova2 Acbd5 Slf1 Zfp960 Fads3 Btnl10 Hr Adam12 Dppa2 Plcb3 Pde9a Atad1 Il10rb Metrn Fst Krt8 Scml2 Zbbx Lmbr1 Mbd4
Lgr6 Nlrc5 Kcnh4 Isl2 Tmod4 Ogfr Prdm14 Nlrp12 Btg1b Atp5mk Rangrf Ttc9b Slc7a1 Eif4g2 Etfa Tufm Ptchd3 Hapln3 Mrpl48 Slc51a Rundc3b Tbc1d12 A930002H24Rik Smyd3 Smad5
Elp6 Ighmbp2 Adam33 Fdps AB124611 Kif11 Skap2 Clcn3 Ercc3 Cebpa Nnat Lrrc42 Ddn Bmx Rlim Ldhal6b Cyc1 Egf Necap2 Pgap2 Mcts1 Dlx4 Tcf12 Uhrf2 Coa3
Stard9 Rrbp1 Gak Smcr8 Sec61a2 Lats2 Mgat2 Sell Efcab11 Hcfc1 Tubb5 Hmbs Lrp8 Plekho1 Fam111a Id1 Ndufb4 Vegfb Ltbp2 Atxn10 Slc25a33 Gfpt2 Cecr2 P2rx5 Timm8b
Mef2d Grsf1 Ppp2r2c Esrrb Tmem143 Pgap1 S100a13 Rtkn2 Cd53 Cirsr Ppwd1 Plekhf1 Mrs2 Mrpl19 Ints9 Ankrd13a Sirt2 Supt4a Samd1 Tubb6 Rnf113a1 Mta1 Thap2 Ntn1 Syf2
Thada Arhgef39 Kif13b Dlst Magohb Tnik Slc46a3 Trim52 Fbxo15 Tub Ostm1 Or8u8 Sema4a Bcl2 Rsph3b Dnaaf1 Septin14 Glra1 Ankrd29 Npat Ccdc181 Polr3c Pnma1 Uba3 Leprot
6820408C15Rik Eif1b Slco4a1 Rnpep Spdl1 Frat1 Vti1a Pla2g3 Ptcd3 Nptn Upp2 Slc25a23 Rad50 Gm2897 Dhx8 Spata4 Cfap126 Zc3h6 Vwa2 Prokr1 Slc9a6 Fgfbp3 Kctd1 Echdc3 Afap1l1
Zfp142 Gulo Npr3 Clasrp Inf2 Pxmp2 Penk Cep104 Cenph St8sia4 Zfp609 Arid2 Slc37a3 Kank2 Cacnb3 Urm1 Trav8n-2 AU040320 Recql Sema6a Nsfl1c Itgb1bp1 Ttc7 Thoc2 Dapk1
Atp5f1c Sptb Lipt1 Man1a2 Cavin1 Nkain2 Zfp518b Ydjc H2bc14 Nrxn3 Rtl5 Plscr1 Cnr1 Tmem205 Wfdc2 Odc1 Ube2d2a Phtf1 Gprc5b Med26 Mc1r Arglu1 Tph1 Grm8 Ppp1r1b
Dbndd1 Cep135 Arfrp1 Cables1 Txnl1 Moap1 Rnpepl1 Dph2 Cbx1 Klhl42 Map2k4 Stx1a Zfp748 Mtus2 Liat1 Ccdc71 Orm3 Fcor Osbpl5 Ric8b Cdh23 Cryz Tmem14a Pot1b Tenm4
Gm28042 Letm1 Cpne3 Capn10 Micos10 Vps13b Il3ra Ckap2 Plscr2 Pard6a Cybrd1 Smarcd1 Calb2 Efr3a Lin54 Washc2 Stfa3 Meaf6 Tcl1 Supt5 Mnat1 Dcaf1 Cimap2 Six1 Nop2
Adgre1 Atp8b4 Piezo1 Ppp6r3 Actl6a P2ry6 Cyld Sh3d19 Rpp30 Acy1 Plekhm3 Pf4 Cln8 Fus Vdac2 Klk1 Irx4 Smo Col26a1 Or6e1 Blcap Irx3 Slc60a2c Srcap Gp1ba
Cd164l2 Rnf38 Rpp21 Ifrd1 Tmcc1 Tbc1d8 Commd10 Usp34 Avpi1 Fry Tgs1 Pcsk2 Zfp989 Nrf1 Prdx3 Tbc1d10a Zbtb39 Col9a2 Nanp Ttc4 Tbc1d24 Zfp467 Pts Slc6a12 Apba1
Eda2r Galntl5 Mt2 Csrnp2 Wrnip1 Bltp3b Epb41l4a Cmtr1 Ik 2200002D01Rik Itga6 Arl5a Sgpp2 Wapl St6galnac3 Cdc27 Slc25a10 Cox7c Ciz1 P2rx2 Lrrc51 Tbc1d9 Hes5 Nefl Zfp35
Slc38a3 Dpp10 Lpin2 Polrmt Hs3st4 Tmem183a Nedd4l Mzt2 Mrps31 Brd2 Ctsc Pan3 Cdc23 Ube2l3 U2af1 Cd14 Xrcc6 Adgrl4 Fbxo28 Spata6 Catsperz Cfap251 Liph Tbc1d22b Satb2
Eno2 Acan Tmem43 Srr Ripply3 Dsn1 Epop Slc25a44 Cdk15 Spata20 Zfp282 Tmem270 Cdc42ep2 Commd8 Alkbh4 H2az2 Asphd1 Noct AK157302 Trappc6b Fmo5 Bcap29 Dgke Apbb3 Trim44
Dcaf10 Slc24a4 Dnajc18 Kctd7 Kif3a Btbd16 Gata4 Ca13 Ctsf C1galt1c1 Cys1 Rasgef1c Gpha2 Gon7 Tmem229b Zbtb47 Vps25 Cdon Lzts3 Tnni1 Dcun1d2 Lrrc8c Alg8 Gsg1l Fam3a
Ap1s2 Clspn Dek Pds5b Stfa2 Drc3 Hmgn1 Elk1 Atp12a Slk Rbm7 Gm5464 St6gal2 Hadha Nkapd1 Tle2 Nkg7 Rnf214 Rpl11 Adgrb1 Hoxd9 Ung Nedd9 Tnfrsf11a E2f2
Zfyve19 Ccdc8 Zfp106 Srrm4 Arhgap12 Cul3 Tsen34 Tafa4 Tfg Snapc2 Ncln Dnajc2 Efr3b Smpd3 Skp2 Vwf Cadps Parp4 Gm17349 Maf Gja3 Pibf1 Cry2 Ints1 Gpkow
Tsr1 Tff3 Map3k14 Nudt13 Pkig Ccpg1 Prim1 Ccdc86 Pcf11 Ccdc148 Pck2 Sqor Slc4a2 Sh3pxd2a Dohh Aox1 Gtf2b Oard1 Ndufa11 Cdx1 Elmo3 Ubl5 Abca16 P2ry1 Cpap
Nusap1 Pcnx1 Gnptg Phyhip Ogdhl Herc3 Slitrk5 Slc68a2 Pdss2 Crtc1 Zfp334 Zfp809 Pdcd10 Nol6 Pak4 Dagla Stag2 Runx2 Wrn Zfp972 Slc7a7 Rras U2af2 Ckmt1 Tmem106b
Sgsm3 Mmp24 Rmp64 Cyp2ab1 Rsu1 Dlg3 Crtac1 Il11ra1 Tyk2 Rnf225 Eps15 Faap20 Spata2l Cnn3 Otulinl Zfp157 Abhd6 Cuedc2 Actl6b Dnajc11 Acd G430095P16Rik Mmp15 Helt Cpa3
Anxa6 Piwil1 Mgst1 Tcerg1l Pls3 Tmed2 Cuta Wnt7a Atp1a2 Msr1 Mcph1 Prrg3 1700069L16Rik Lrrc47 Tango6 Atad2b Ercc4 Ift57 6430548M08Rik Ndc80 Tigd3 Psmd7 Snap29 Got1 Jrkl
Cct3 Ppfia3 Gap43 Dcps Klhl2 Pfn2 Prkra Xrcc2 Map2k1 Slc38a10 Trav16 Spef1 Tmed6 Lsm11 Ubxn7 Nup188 Mettl22 Mrps21 Ocrl Cfap47 Adarb2 Tmem87a Eif2ak1 Ghdc Prss45
H2-Ob Ptbp3 Cldn3 Sfpq Rassf7 Nme8 R3hcc1l Pogk Arid3b Faf2 Gapt Kctd18 Topors Gm9958 Mfap1a Kpnb1 Slc35d1 Ssr4 Tmem218 Cep152 Syn3 Saxo6 Cwf19l2 Cbx7 M6pr
Lysmd3 Epb41l1 Trpm8 Sprr2b Riok2 Capza2 Mmadhc Eya1 Snx20 Kif17 Klhdc10 Mrto4 Myc 9830107B12Rik Gfpt1 AU018091 Ntaq1 Xpr1 Tnnt1 Dyrk1b Bmp7 Ninl Eif1 Hspa1a Acy3
Ralgps1 Rfx6 Pcsk6 Clybl Fbll1 Rbm18 Haus1 Pgf Hinfp Spin1 Chchd2 Dtwd2 Obi1 Zgrf1 Exoc6b Hspe1 Taf7 Anxa9 Smim26 Msto1 Senp3 Zfand5 Nprl3 F10 Myo15a
Tmem177 Arhgef2 Med15 Kdm6b Arpc1b Asxl1 Tspan32 Peli1 Gpatch1 Fos Wdfy3 Tfdp2 Ighj2 Cdc42 Lrrc66 Dhcr7 Dpf3 Cnot2 Klhdc4 Pelp1 Vim Rps27a Kif26b Wdr4 Foxp2
Zfp518a Cep350 Zc3h10 Gbp4 Zdhhc16 Slain1 Ces1d Gatd3a Adamts7 Atp5mc1 Vmn1r143 Txnl4a Tent4b Gbp7 Gfi1b Donson Smg5 Shisa4 Cldn12 Nkd2 Ngrn Nat9 Zfp2 Lats1 Rap1gap2
Adprhl1 Foxj3 Adprm Ube3b Ehbp1l1 Zmat3 Tdrd12 Gm11627 Stxbp3 Klf13 Phf3 Rab24 Usp27x Lyrm1 Yipf1 Spata33 Tex50 Mrps12 Lrfn5 Limd1 Amotl1 Bet1l 4833439L19Rik Klhdc9 Gm9817
Snapc5 Atr Clcnka Cdc42bpa Wdr45 Mitd1 Timm8a2 Tafa5 Slc6a19 Cnot4 AA986860 Atrnl1 Sanbr Fdx1 Srsf5 Asb6 Rffl Vasp Dok1 Zfp58 Adcy9 Marchf6 Asb16 Nmrk1 Khnyn
Fbxo38 Gm44503 Akap10 Brms1l Zfp472 Zc3h18 Sde2 Pan2 Csrp1 Bub3 Or13c7 Atf6b Zfp235 Exoc6 Trav16n Ldlrad3 Pex26 Slc6a9 Sgpp1 Trappc13 Prdx5 Dhx15 Add1 Sec24b Uxs1
Pcmtd1 Tfcp2 H3c2 Nans Lasp1 Ticam1 Ltb4r1 Ptov1 Ildr2 Lair1 Rgs12 Upb1 Mettl15 Prcc Nemf Gmfb Notum Met Poldip2 Lekr1 Mark4 Glrp1 Prim2 Qrsl1 Ptch2
Smpd1 Tra2b Timm23 Aff1 Prtn3 Pear1 Zfp12 Adprs Naa35 AU041133 Slc29a2 Rhbdl3 Kcnip4 Ubqln4 Helz Vps28 E030018B13Rik Frzb Fndc10 Trim14 Socs2 Dync1li1 Dync2li1 Ms4a4d Ppt1
Alkbh1 Crnn Mios Nup93 Zfp719 Mrps6 Pyurf Ddx19b Kdm4d Treml4 Kcnk5 Zfp68 Timm17a Pate2 Wdr77 Draxin Nipa2 Lypd4 Zbed6 Gprc5a Dok6 Lpin1 Steap4 Crot Btbd10
Acbd3 Ube2l6 Nr1d2 Lage3 Ripk1 Uqcc1 Angptl8 Nprl2 Barhl1 Cyria Or5h17 Zc3h12d Pkm Xrcc5 Rgma Cdk5rap3 Hmg20b Rhno1 Cgn Serbp1 Clvs2 Galns C1rl Letm2 Casp4
Dok7 Kdelr1 Nme3 Timm50 Matr3 Actn1 Gm10800 Zmym3 Tlx2 Lsmem1 Coxfa4 Slc35b1 Eno1 Vstm2b Rxfp2 Dusp13 Lyzl4 Atf7ip2 Usp30 Snrnp35 Nfkbid Klf16 Kcnh2 Kif18b Dynlrb2
Thbd Gm20503 Prpf40b Akap7 Plec Otud7b Zfp85 Tmeff2 Mtmr12 Arhgap29 Snrpd2 Garem2 Cd99l2 Gm14548 Rpia Mgl2 Parp16 Edem1 Pld5 P2rx6 Slc30a6 Ccdc107 Spaca6 Bpgm Ttc6
Pef1 Rit1 Ric1 Psme1 Foxa2 Adam28 Atp13a2 Traf7 Cant1 Ctps1 Olfm3 Il1rap Saal1 Hus1 Sowahb Hgsnat Zfp276 Med8 Gm11168 Pxylp1 Cox7a2l Arfgap1 Reln Pkd2 Pus10
Ogfrl1 Trim35 Fbxl7 Rprd1a Nedd4 Tdrd9 Calca Cdkn1a Il1r1 Nol11 Msln Cd200r1 Smoc1 Mcrip2 Fbxl3 Fen1 Peak1 Tshz3 Akap17b Zfp418 Lrrc75a Lcor Cul4b Ebp Bnc1
Fto Ido2 Togaram1 U2af1l4 Pknox2 Mrpl45 Chmp7 Baz1a Pradc1 Sec23ip Pkd1 Cracdl Mosmo Zfp971 Tcf7 Smad7 Ndufs2 Usp36 Tmem65 Nat3 Pus7 Slc19a1 Tnfaip8l2 Galnt10 Hdgf
Gm9918 Map3k7 Sptbn1 Prmt7 Ctbp1 Qrich1 Trim13 Gm20518 Esco2 Gm14408 Tlr13 Tmem178b Fyb1 Slc1a1 Cyba Cntnap5a Trappc3 Anks3 Frmpd1 Shisal2a Gtf2h1 Rps6kc1 Slc39a4 Stat5a Ephx1
Adam8 Tmem94 Dennd11 Serp1 Itga10 Chrac1 Zfp81 Icam1 Cttn Myef2 Nhej1 Hs6st1 Abhd14b Glis2 Mcur1 En1 Pcgf2 Rnf212 Dr1 Lamb3 Mpp2 Nsmce4a Pak1ip1 Tab1 Map7d2
Hcst Nr1d1 Sap25 Fbxo31 Marveld1 Gabarap Ndufaf5 H2bc3 Tspan2 Tbx3 Ppp1ca Dbr1 2510039O18Rik Ccnyl1 Usp44 Klf3 Rab37 Oas1a Adgre4 Brdt Tmem141 Scn8a Mrgpra1 Rin2 Cox6b1
Map3k10 Aspa AI854703 Cox15 Ccm2 Agfg1 Zfp598 Dennd6a Rgs22 Card11 Rnmt Rest Heatr5b Tnpo3 Ncoa2 Sack1e Rmnd5b Tasor2 Gnpat Gas1 Sidt2 Ctu2 Gm973 Rad9b Zfp111
Esam Faim Aldh6a1 Spata6l Kcnh8 Psd3 Sema4g Aff4 Sv2c Nlrp1a Gm21149 Cenpi Rpl19 Phf24 Ppm1l Dpy30 Trappc2l Gstm1 Peli2 Trp53i11 Lfng Efs Cald1 Ano4 Arpin
Ntng2 Pald1 Gemin5 Cabcoco1 Msc Usp4 Rab11a Rprd1b Lpar1 Gpr34 Cfl2 Lrrn4 Zzz3 Bnip3 Ercc1 Rell1 Ccdc88c Zmiz2 Usp35 Spic Zfat Trf Cyp1a1 Zfp143 Cd34
Txn1 Cpt1a Ddx51 Nup58 Ccdc62 Ptpn22 Pin4 2010315B03Rik Sike1 Batf2 Mob1a Apex1 Pcid2 Pigx Ints10 Ssh3 Ccdc28b Qpctl Uqcc6 Man1c1 Fkbp15 Gm5113 Ankrd9 Tmem158 Was
Gli3 Nlrc4 Naa38 Bahcc1 Anapc7 Fgf16 Esd Spsb1 Cdc16 Naaa Abhd10 Fuca1 Adamts20 Spata7 Rprd2 Zbtb21 Ist1 Stpg4 Chek2 Cd55 Sptlc2 Zbtb42 Fnbp4 Tmem275 Sdr39u1
Dclre1c Rad21 Fkbp9 A730015C16Rik Zfp707 Amt Sec24a Nptx2 Brd9 Mrpl34 Daam1 Ifitm2 Taf4 Gpx4 Nid2 Atp6v1g1 Cstf3 Pdzrn4 Rigi Dnajb12 Zfp236 Slc22a5 Spdye4b Atp5mf Emilin2
Chchd7 Bcl2l14 Spryd7 Pcyox1 Gm29609 P4ha2 Wdr7 Rbpjl Klf4 Kcnj11 Capn7 H1f4 Sun1 Sh3glb1 Tex261 Arpc1a Ano3 Ucn Pabpn1 Fkbp11 Sf3a3 Lhb Prr18 Zmynd10 Atad2
Ttc12 Ppil6 Myt1l Pptc7 Stx3 Drc1 Slc25a14 Ddx46 Map3k12 Suclg2 Heyl Pole2 Eif4g3 Mrpl53 Zfp524 Mef2c Atp6v0e Arhgef40 Dner C730034F03Rik Card19 Cdcp2 Dtd2 Ptpn4 Epha2
Akip1 Naa25 Hmces Cd300ld Kiaa1522 Rab11fip4 Arx Lurap1 Cd151 Gys1 Uck2 Elp1 Tmem167 Bnip1 Slc35f6 Foxk1 Man1b1 Ppp4r3a Tmem121b Mims1 Dlg4 Trnau1ap Nap1l3 Aup1 Frmd4a
Smarcb1 Rnf13 Arl8a Vwa3a Cachd1 Gas2l1 Isg20 Crygn Tspan15 Tm9sf3 Tram1 Armc2 Hspa1l Rapgef4 Camsap1 Lyst Nbea Bop1 Mki67 Gm26596 Olfml2a Gm6658 Enox1 Nell1 Entpd5
Tsga10 Wdr36 Mageb3 Ap3d1 Gm10190 Rbm5 Trav13d-4 Cav2 Slc25a26 Fyttd1 Kank1 Spaca9 Cd37 Brinp1 Zfp541 Rab5c Pgls Osmr Lin7c Gm3248 Gramd4 Banp Unk Tnfsfm13 Abce1
Afap1 Cntrl Pcdhgb1 G3bp2 Uchl3 Glra2 Ifitm1 Gatd1 Ythdc1 Cnih1 Derl1 Pex12 Mn1 Dnaaf2 Vmn1r170 Ybx3 Lpp Tef Cth Tnfrsf1a Bcl2a1a Ercc6l Ralgds Mrps9 Slc38a8
Gpr137b Pou3f3 Anp32e Stx6 Nek11 Rab13 Pdlim4 Jup Usp24 Lpar3 Mkrn3 Clstn2 Nalcn Grem1 Thap11 Ccser2 Bst1 Ckap4 Zfp446 Kcnh7 Uevld Gm21985 Zscan22 Wdfy1 Alg14
Nipsnap1 Ccdc160 Arid1b Clec4a1 Strada Zfyve9 Synj1 Odf2l Rrm1 Gstt1 Slc12a4 Osbp Ddx11 Xtbd1 Eml6 Sdhaf4 Immp1l Mpzl3 Bsg Ptges2 Pappa2 Ubr3 Trim59 Snx2 Pink1
Plpp6 Srebf2 Cop1 Abca13 Yipf4 Spdya Pea15a Smyd5 Cops4 Zfp763 Prmt8 Aldh1a2 Sugct Isca2 Efcc1 Camk1 Isy1 Rptor Gm6034 Alg13 Dpysl3 Smagp Pus7l Wdr5 Neurl2
Bax Ndufs7 Ube2k Rhbdf1 Baiap2l1 Cdiptos Dmac1 Hivep1 Slx9 Wdpcp Pop5 Melk Sox30 Gnb1l Slc25a27 Dera Nudt3 Stk31 Gdpd4 Polr3e Man2b1 Fbh1 Sult6b2 Ranbp6 Clip1
Figla Rasl11a Pals2 Tafa3 Zdhhc18 Slc35b3 Lgals8 Stk10 Ccne1 Cdca5 Lamb1 Klhl10 Hfe Plch1 Rab3ip Cyhr1 Arrb2 Nipbl Mis12 Erich2 Nfkb2 Atraid Ublcp1 Prdm5 Caml
Klhl26 Cygb Tmem41b Kdg4 H2bc9 Akap13 Hexim2 Tex26 Pgbd5 Prnp Csgalnact2 Smim10l1 Slc44a1 Tcfl5 H2-Q6 Gabrb1 Atox1 Wwc1 Pcbp2 Map3k20 Kdm1a Wdr62 Pcsk7 Kcnj6 Mtnd1
Slc67a2 Hic2 Edc3 Alad Cpsf4l Gm10308 Pigb Rps6ka5 Cacna2d4 Lin7b Jarid2 Cyb561 Abitram Plekhm1 Mtch1 Lrrc71 Zfp536 Idh2 Zdhhc2 Slc39a11 Srsf1 Zfp935 Fhdc1 Cxadr Pusl1
Vamp5 Cnot3 Vstm2l Pxdn Tll1 Srd5a1 Lypd1 Sass6 Gas7 Tgif2 Nppb Slc6a20a Exd1 Spint1 Manf Mapk9 Alpk3 Ube2z Tnfaip2 Gfm1 Stx16 Ppfia2 Fbxo25 Cadps2 Zfp513
Ssh1 Top2b Fbxo41 Klhl22 Serpine2 Nr2c2ap Rflna Rbm25 Atp11c Klc3 Tmed1 Morf4l1 Cdh4 Sgo2 Zfp429 Haus8 Cnn2 Fbxw4 Tmx3 Chd9 Metrnl Abcb5 Mapk1ip1 Cabin1 Serpinb9b
Clcn7 Naa30 Zfp874a Vsnl1 Spef2 G0s2 Sptbn4 Ssh2 Gdap2 Cited4 Gtpbp4 Rab43 Tm9sf5 Serpina3f Adam22 Syce3 Insm1 Lipa Trmo Fgfr4 Mrpl10 H2-T24 H2-Q7 Tctn3 Tnk1
Slc38a12 Slc18b1 Rasa2 Aldh1l2 Atf1 Ivns1abp Desi2 Dync2i1 Prpf19 Rnaseh2c Gpr84 Gpr108 Plpbp Abcb6 Ripk4 Abcb8 Trav18 Nadk2 Pbp2 Ankra2 Nae1 Mdfi Dnajb11 Trim12a Ubr4
Cadm3 Eva1c Cers1 Tpk1 Ufsp1 Orm1 Rtn1 Wdr38 Rps5 Rgl2 Fmnl2 Arl6 Fndc1 Mta3 Rdh5 Kansl1 Arhgdig Slc25a11 Emilin1 Tmem150c Primpol Zfp26 Wrap73 Ift70a2 Denr
Hpgds Nemp1 Ak7 Psrc1 Aph1a Slc34a3 Lamtor3 Man2c1 Chst10 Ufl1 Igsf8 Usp25 Prkacb Mphosph6 Nip7 Wasf1 Adam23 Borcs8 Fyco1 Slc43a1 Col23a1 Rgs5 Fcgbp Uqcrc2 Kirrel2
Isoc2b Bola1 Adhfe1 G6pdx Evi2a Msantd2 Spry1 Dnmt3a Chic1 Hcls1 Ctps2 Zfp367 Ccdc51 Mrps18c Rufy3 Mroh8 Apcdd1 Chad Pigf Vps37c Noc3l Glt28d2 Clec4a2 Nt5c Hook1
Cyp2u1 Rps10 Heatr1 Ccdc170 Lin9 Mars2 Lemd2 Mapre1 Tgm1 Spata3 Frg2f1 Mcf2l Phlda2 Trmt13 Arhgap39 Gm19426 Nqo1 Emc4 Isoc2a Retreg1 Ccnq Atp8b3 Cops3 Pdgfa Myd88
Usp47 Rab8b Plin5 Cfap53 Uspl1 Slc4a4 Mroh7 Slc16a9 Scamp5 Gnat1 Wnt8a Raly Hcfc1r1 Asxl2 Snx17 Mospd3 Amfr Cnpy2 Aplf Pfdn2 Prkdc Smarcal1 Vnn3 Crcp Tmem82
Cnep1r1 Hikeshi Ccdc9 Chd7 Ascc2 Pick1 Gm8206 Gm3667 Mocs2 Cuedc1 Tgfb1i1 Adamts15 Rps23rg1 Slc66a1 Ilkap Catsperg1 Tbk1 Gabra4 Orc4 Cln5 Pierce2 Zfp949 Zfhx2 Hdhd2 Dkk1
Plekhg4 Zfp956 Fam151b Impdh2 Adam5 Mcm10 Trpc3 Dsg2 Jtb Edar Vma21 Rab21 Agpat5 Stxbp4 Fetub Trp53i13 Rnf152 Rassf3 Nop56 Hmga2 Pomk Ltbr Rrm2b Lhpp Scd2
Sart3 Sec61g Adamtsl1 Gnal Kcnj4 Hdlbp Rps17 Col5a1 Arhgef1 Serpini1 Itgam Ndfip2 Nr1h3 Bcas3 Zfp280b Slc24a2 Hectd3 2700049A03Rik Micos13 Ubr7 Col4a2 Gnl1 Rpgrip1l Cd200r4 Sap30bp
Asns Cry1 Mettl26 Pld3 B4galt5 Zfp786 Pcdh15 Fxyd3 Sdhd Slc28a2 Bhlhe40 Zfp668 Fhip1b Kdm4a Pde7a Helb Grm2 Gad1 Scg3 Hgf Dennd5a Crlf3 Pklr Mtcp1 Rab5a
Got2 Ank Galnt4 Mllt3 Nrbp1 Fgf22 Kctd12 Ireb2 Cmtm1 Mapk3 Zfp563 Rock2 Lhx3 Pold1 Meiosin Cadm1 Gk Ppih Ankrd17 Alkbh6 Brms1 Spink10 Echdc1 Tomt Cntnap1
Coa6 Whrn Areg H2ac22 Eef1d Fryl Gm9978 Cspp1 Prex1 Zfp526 Bud23 Brk1 Fosl2 Nr5a2 Znhit3 Pthlh Kntc1 Tdh Mzf1 Macf1 Wdr64 Itpka Zfp644 Map3k15 Gm14322
Parp11 Manea Taf10 Tnfrsf1b Synpo Zdhhc7 Prkcb Eps15l1 Chac2 Sarnp Has3 Gm20441 Gnaq Galnt16 Mctp2 Rasgrf2 Pkia Arih1 Rps6kb1 Commd1 Rpl24 Arhgef16 Ccdc126 Zmat2 Mgat3
Cwc15 Gm10384 Egfl7 Btf3 Fhit Stau2 Otud1 Ctse Cox20 Cetn2 Camk2n2 Rps8 Elp5 Pmm1 Htr1f Itgb1 Zbtb24 Tuba1a Ca7 Pitpnc1 Unc13b Chst3 Gtpbp6 Timm21 Xrn2
Hrh2 Patz1 Taco1 Fam168a Rpl37a Thoc7 Rhbdf2 E130116L18Rik Cebpzos Mtmr1 Shc4 Or10aa3 Vma22 Tbrg1 Prss32 Gm28539 Tmem175 Srpra Rsad1 Tmem208 Nmd3 Pglyrp2 Mapkap1 Pcdhb1 Zfp607b
Zfp865 Myo7a Mettl14 Tm7sf2 Slit1 Prepl Magi2 Jcad Ero1a Kcnab2 Paics Pimreg Ehd2 Wiz Cfap54 Chpf2 Nemp2 Ddx4 Cryzl1 Zfp516 Ctdsp2 Cystm1 Mad2l1bp Papln Alkbh2
Ttc9c Sod2 Nudt22 Hnrnph3 Adgra2 Sapcd2 Mmp28 Sf1 Mettl1 Vps45 Krt18 Tfb1m Kdm2b Cldnd1 Trav12-1 Gatc Rgs20 Gfra3 Hdac10 Qtgal Abat Cep85l Spock1 Gstp3 Plagl1
